saccharopinuria
Homo sapiens, GenCC gene-disease validity submissions

Identifier: MONDO:0010005

Genes (1):
- AASS (aminoadipate-semialdehyde synthase): supportive (autosomal recessive, Orphanet) PMID:10775527 PMID:23570448
